Organism: Homo sapiens
Source: HGNC gene groups

Members (1):
- SUCNR1

Gene group: Succinate receptor (SUCNR)
Identifier: HGNC group 936
Parent terms: subgroup of G protein-coupled receptors, Class A rhodopsin-like
